Gene list: Selenocompound metabolism
Species: Danio rerio
Database: FishEnrichr library KEGG 2019
Set type: genes taking part in a curated pathway

Genes (15):
cth, kyat1, kyat3.2, mars1, mars2, mtr, papss1, papss2a, papss2b, scly, sephs1, sephs3, sepsecs, txnrd2.2, txnrd3
